Organism: Mus musculus
Source: Alliance of Genome Resources curated wild-type expression
Aspect: anatomical structure

Genes expressed here (61):
- Omg (oligodendrocyte myelin glycoprotein): (TS28, immunohistochemistry) PMID:19892785
- Psap (prosaposin): (TS28, RT-PCR) PMID:15469878
- Olig2 (oligodendrocyte transcription factor 2): (TS26, immunohistochemistry) PMID:32913108
- Ndn (necdin, MAGE family member): (TS28, immunohistochemistry) PMID:1394972
- Sorcs1 (sortilin-related VPS10 domain containing receptor 1): (TS26, RNA in situ) PMID:24715575
- Epha7 (Eph receptor A7): (TS26, RNA in situ) PMID:22923088
- Elmo2 (engulfment and cell motility 2): (TS28, RNA in situ) PMID:31521773
- Rmst (rhabdomyosarcoma 2 associated transcript (non-coding RNA)): (TS28, northern) PMID:20062813
- Calb1 (calbindin 1): (TS28, immunohistochemistry) PMID:19892785
- Psen2 (presenilin 2): (TS28, RNA in situ) PMID:22796216; (TS26, RNA in situ) PMID:22796216; 1 more
- Slc6a4 (solute carrier family 6 (neurotransmitter transporter, serotonin), member 4): (TS28, immunohistochemistry) PMID:19892785
- Satb2 (special AT-rich sequence binding protein 2): (TS26, immunohistochemistry) PMID:22623674; (TS27, immunohistochemistry) PMID:22623674
- Klf9 (Kruppel-like transcription factor 9): (TS26, RNA in situ) PMID:34248495
- Jun (Jun proto-oncogene, AP-1 transcription factor subunit): (TS27, northern) PMID:7656403; (TS28, northern) PMID:7656403; 1 more
- Lmo1 (LIM domain only 1): (TS26, RNA in situ) PMID:1507224
- Rara (retinoic acid receptor, alpha): (TS28, immunohistochemistry) PMID:8174226
- Epha5 (Eph receptor A5): (TS27, knock-in reporter) PMID:19326470; (TS28, knock-in reporter) PMID:19326470
- Sebox (SEBOX homeobox): (TS28, RNA in situ) PMID:10922053
- Lmo3 (LIM domain only 3): (TS26, RNA in situ) PMID:1507224
- Shh (sonic hedgehog signaling molecule): (TS27, RT-PCR) PMID:11748155
- Pdgfra (platelet derived growth factor receptor, alpha polypeptide): (TS26, immunohistochemistry) PMID:32913108
- Unc5d (unc-5 netrin receptor D): (TS27, RNA in situ) PMID:21216843; (TS28, RNA in situ) PMID:21216843
- Kat6b (K(lysine) acetyltransferase 6B): (TS28, knock-in reporter) PMID:21804188
- Pou2f2 (POU domain, class 2, transcription factor 2): (TS28, RNA in situ) PMID:1550677
- Nos1 (nitric oxide synthase 1, neuronal): (TS27, immunohistochemistry) PMID:22262671
- Ntn4 (netrin 4): (TS28, RNA in situ) PMID:21216843
- Cxcl14 (C-X-C motif chemokine ligand 14): (TS28, RT-PCR) PMID:38338930; (TS26, RT-PCR) PMID:38338930; 4 more
- Pcdh9 (protocadherin 9): (TS27, RNA in situ) PMID:15905963
- Efna5 (ephrin A5): (TS27, immunohistochemistry) PMID:20738842; (TS26, immunohistochemistry) PMID:20738842; 1 more
- Cdh6 (cadherin 6): (TS26, RNA in situ) PMID:10764649
- Psen1 (presenilin 1): (TS27, RNA in situ) PMID:22796216; (TS28, RNA in situ) PMID:22796216; 1 more
- Mki67 (antigen identified by monoclonal antibody Ki 67): (TS26, immunohistochemistry) PMID:32913108
- Gapdh (glyceraldehyde-3-phosphate dehydrogenase): (TS27, northern) PMID:7656403; (TS26, northern) PMID:7656403; 1 more
- Nrgn (neurogranin): (TS26, RNA in situ) PMID:34248495
- Rarb (retinoic acid receptor, beta): (TS28, immunohistochemistry) PMID:8174226
- Med1 (mediator complex subunit 1): (TS28, RNA in situ) PMID:12270043
- Cux1 (cut-like homeobox 1): (TS27, immunohistochemistry) PMID:22623674
- Lrrtm3 (leucine rich repeat transmembrane neuronal 3): (TS28, RT-PCR) PMID:17098871; (TS26, RT-PCR) PMID:17098871
- Apex1 (apurinic/apyrimidinic endonuclease 1): (TS28, northern) PMID:7656403; (TS26, northern) PMID:7656403; 1 more
- Neil3 (nei like 3 (E. coli)): (TS28, RT-PCR) PMID:19426544
- Gad1 (glutamate decarboxylase 1): (TS28, immunohistochemistry) PMID:10821753
- Cadm3 (cell adhesion molecule 3): (TS28, RNA in situ) PMID:15893517
- Fat3 (FAT atypical cadherin 3): (TS27, immunohistochemistry) PMID:17131403
- Sst (somatostatin): (TS26, immunohistochemistry) PMID:22623674
- Rarg (retinoic acid receptor, gamma): (TS28, immunohistochemistry) PMID:8174226
- Emx2 (empty spiracles homeobox 2): (TS26, immunohistochemistry) PMID:9831645
- Pcdh7 (protocadherin 7): (TS27, RNA in situ) PMID:15905963
- Epha4 (Eph receptor A4): (TS28, immunohistochemistry) PMID:14516691; (TS27, immunohistochemistry) PMID:14516691
- Adam11 (a disintegrin and metallopeptidase domain 11): (TS28, RNA in situ) PMID:12088751
- Asic2 (acid-sensing ion channel 2): (TS28, RNA in situ) PMID:9037075
- Nkx1-2 (NK1 homeobox 2): (TS28, RNA in situ) PMID:10681422
- Pcdh11x (protocadherin 11 X-linked): (TS27, RNA in situ) PMID:15905963
- Kcnip3 (Kv channel interacting protein 3, calsenilin): (TS28, northern) PMID:11161465; (TS28, RT-PCR) PMID:11161465
- Satb1 (special AT-rich sequence binding protein 1): (TS26, immunohistochemistry) PMID:22623674; (TS27, immunohistochemistry) PMID:22623674
- Tlr7 (toll-like receptor 7): (TS28, immunohistochemistry) PMID:22666391
- Map2 (microtubule-associated protein 2): (TS28, immunohistochemistry) PMID:1394972
- Fos (Fos proto-oncogene, AP-1 transcription factor subunit): (TS28, northern) PMID:7656403; (TS26, northern) PMID:7656403; 1 more
- Sorcs2 (sortilin-related VPS10 domain containing receptor 2): (TS27, RNA in situ) PMID:24715575; (TS28, RNA in situ) PMID:24715575
- Sin3a (SIN3 transcription regulator family member A): (TS26, immunohistochemistry) PMID:27399968; (TS26, RT-PCR) PMID:27399968
- Lmf1 (lipase maturation factor 1): (TS26, RT-PCR) PMID:25302068
- Bcl11b (B cell leukemia/lymphoma 11B): (TS27, immunohistochemistry) PMID:22623674; (TS26, immunohistochemistry) PMID:22623674; 1 more

Further genes annotated to more specific terms (70):
- Abca2 (ATP-binding cassette, sub-family A member 2)
- Arc (activity regulated cytoskeletal-associated protein)
- Arhgap15 (Rho GTPase activating protein 15)
- Bhlhe22 (basic helix-loop-helix family, member e22)
- Bst1 (bone marrow stromal cell antigen 1)
- Btg3 (BTG anti-proliferation factor 3)
- Calb2 (calbindin 2)
- Cav1 (caveolin 1, caveolae protein)
- Cdh10 (cadherin 10)
- Cdh12 (cadherin 12)
- Cdh18 (cadherin 18)
- Cdh19 (cadherin 19, type 2)
- Cdh20 (cadherin 20)
- Cdh22 (cadherin 22)
- Cdh24 (cadherin-like 24)
- Cdh7 (cadherin 7, type 2)
- Cdh8 (cadherin 8)
- Cdh9 (cadherin 9)
- Cnr1 (cannabinoid receptor 1)
- Cntn5 (contactin 5)
- Elmo1 (engulfment and cell motility 1)
- Elmo3 (engulfment and cell motility 3)
- Epop (elongin BC and polycomb repressive complex 2 associated protein)
- Erbb4 (erb-b2 receptor tyrosine kinase 4)
- Etv5 (ets variant 5)
- Fabp7 (fatty acid binding protein 7, brain)
- Gadd45a (growth arrest and DNA-damage-inducible 45 alpha)
- Gadd45b (growth arrest and DNA-damage-inducible 45 beta)
- Gadd45g (growth arrest and DNA-damage-inducible 45 gamma)
- Gap43 (growth associated protein 43)
- Gfap (glial fibrillary acidic protein)
- Gphn (gephyrin)
- Gpr50 (G-protein-coupled receptor 50)
- Grin2b (glutamate receptor, ionotropic, NMDA2B (epsilon 2))
- Igsf21 (immunoglobulin superfamily, member 21)
- Kmt5b (lysine methyltransferase 5B)
- Lhx2 (LIM homeobox protein 2)
- Lhx6 (LIM homeobox protein 6)
- Lncenc1 (long non-coding RNA, embryonic stem cells expressed 1)
- Lrrk2 (leucine-rich repeat kinase 2)
- Lsamp (limbic system-associated membrane protein)
- Mid1 (midline 1)
- Npas2 (neuronal PAS domain protein 2)
- Olfm2 (olfactomedin 2)
- Ostf1 (osteoclast stimulating factor 1)
- Plcl2 (phospholipase C-like 2)
- Plk1 (polo like kinase 1)
- Plxna2 (plexin A2)
- Plxna4 (plexin A4)
- Ppp2ca (protein phosphatase 2 (formerly 2A), catalytic subunit, alpha isoform)
- Ppp2cb (protein phosphatase 2 (formerly 2A), catalytic subunit, beta isoform)
- Prrt2 (proline-rich transmembrane protein 2)
- Pvalb (parvalbumin)
- Rbfox3 (RNA binding protein, fox-1 homolog (C. elegans) 3)
- Rora (RAR-related orphan receptor alpha)
- Rorb (RAR-related orphan receptor beta)
- Rtn4 (reticulon 4)
- Sema6a (sema domain, transmembrane domain (TM), and cytoplasmic domain, (semaphorin) 6A)
- Slc17a6 (solute carrier family 17 (sodium-dependent inorganic phosphate cotransporter), member 6)
- Slc17a7 (solute carrier family 17 (sodium-dependent inorganic phosphate cotransporter), member 7)
- Slc29a4 (solute carrier family 29 (nucleoside transporters), member 4)
- Slc32a1 (solute carrier family 32 (GABA vesicular transporter), member 1)
- Tbc1d5 (TBC1 domain family, member 5)
- Tenm3 (teneurin transmembrane protein 3)
- Tnc (tenascin C)
- Tspyl2 (TSPY-like 2)
- Usp8 (ubiquitin specific peptidase 8)
- Vip (vasoactive intestinal polypeptide)
- Wac (WW domain containing adaptor with coiled-coil)
- Wfs1 (wolframin ER transmembrane glycoprotein)

Structure: parietal cortex
Identifier: EMAPA:35667
Parent terms: is a neocortex region
Child terms with annotated genes: somatosensory cortex (87)
